dna packaging complex
Homo sapiens, Harmonizome dataset GO Cellular Component Annotations 2015

A protein complex that plays a role in the process of DNA packaging. (Gene Ontology, GO_0044815)

Link: http://amigo.geneontology.org/amigo/term/GO:0044815
Set type: cellular component

Genes (61):
CENPA H1-0 H1-1 H1-10 H1-2 H1-3 H1-4 H1-5 H1-6 H1-8 H2AB1 H2AC1 H2AC12 H2AC14 H2AC20 H2AC21 H2AC25 H2AC6 H2AC7 H2AJ H2AX H2AZ1 H2AZ2 H2BC1 H2BC11
H2BC12 H2BC13 H2BC14 H2BC15 H2BC17 H2BC18 H2BC21 H2BC26 H2BC3 H2BC5 H2BC9 H2BW1 H2BW2 H3-4 H3-5 H4C7 HP1BP3 IRF4 KAT6A KAT6B LOC102724334 MACROH2A1 MACROH2A2 MPHOSPH8 NCAPD2
NCAPD3 NCAPG NCAPH PRM1 PRM2 SHPRH SMC2 SMC4 TCF3 TNP1 TNP2
